GO term: histone H3K36me/H3K36me2 demethylase activity
Species: Drosophila melanogaster
Database: Gene Ontology annotations
Description: Catalysis of the removal of a methyl group from a di- or a monomethyl-lysine residue at position 36 of the histone H3 protein. This is a dioxygenase reaction that is dependent on Fe(II) and 2-oxoglutarate.
Identifier: GO:0140680
Synonyms: histone H3-di/monomethyl-lysine-36 demethylase activity
Parent terms: is a histone H3K36 demethylase activity
Aspect: molecular function
Evidence codes: IDA direct assay; IEA electronic annotation

Genes annotated directly (2):
- Kdm2 (Lysine demethylase 2): enables, IEA
- NO66 (Nucleolar protein 66): enables, IEA

Complexes and other annotated entities (1):
- dRING-associated factors complex: enables, IDA PMID:18923078
